Organism: Drosophila melanogaster
Source: FlyBase phenotype annotations (phenotypic class, or the anatomical structure affected)

Genes whose perturbation gives this phenotype (2):
- CCT4 (Chaperonin containing TCP1 subunit 4): CCT4<KG09280> (somatic clone, third instar larval stage) PMID:30792539; CCT4<KG09280> (third instar larval stage) PMID:30792539
- stg (string): stg<hwy> (larval stage) PMID:10452846

Phenotype: eye disc anterior compartment
The anterior compartment of the eye disc.
Identifier: FBbt:00111557
Parent terms: is a imaginal disc anterior compartment; part of eye disc
